Term: SOST-related sclerosing bone dysplasia
Species: Homo sapiens
Database: DISEASES (Jensen lab), knowledge channel; confidence from 1 to 5
Description: A hyperostosis that has material basis in a mutation in the SOST gene which results in overgrowth of endosteal bone producing dense and wide bones throughout the body especially located in skull.
Identifier: DOID:0080036
Synonyms: endosteal hyperostosis, autosomal recessive; hyperostosis corticalis generalisata; hyperphosphatasemia tarda; van Buchem disease; VBCH
Parent terms: is a autosomal recessive disease; is a hyperostosis

Genes annotated directly (1):
- SOST (sclerostin): confidence 5, MedlinePlus
